PMC5840209 F3
Homo sapiens, Enrichr library PFOCR Pathways 2023

Study: PMC5840209
Set type: genes read from a pathway figure of a published paper
Resource: https://pfocr.wikipathways.org/

Genes (9):
FSHR BAD BIK BAX BMP6 MCL1 BMP4 BMP7 BMP2
